# RP1 (RP1 axonemal microtubule associated)

Organism: Homo sapiens
Source: LncTarD

Negatively regulated targets (1):
- CDKN1B (cyclin dependent kinase inhibitor 1B): Breast cancer, transcriptional regulation, cell proliferation(+);cell invasion(+);cell stemness(+); PMID 31073122
